Organism: Canis lupus familiaris
Source: Gene Ontology annotations
Aspect: biological process
Evidence codes: IBA biological aspect of ancestor; IEA electronic annotation

Genes annotated directly (1):
- COX2 (cytochrome c oxidase subunit II): involved in, IBA; IEA

Genes annotated directly: involved in, IEA (5):
ND4L, NDUFS1, ND5, ND4, NDUFA7

Further genes annotated to more specific terms (77):
- LOC100684842 (cytochrome c oxidase subunit 7B, mitochondrial-like)
- NDUFB3 (NADH:ubiquinone oxidoreductase subunit B3)
- UQCC3 (ubiquinol-cytochrome c reductase complex assembly factor 3)
- COX7B2 (cytochrome c oxidase subunit VIIb2)
- COX4I1 (cytochrome c oxidase subunit 4I1)
- A0A8I3NVJ4
- A0A8I3PXU1
- LOC119866674 (cytochrome c oxidase subunit 6C)
- NDUFB8 (NADH:ubiquinone oxidoreductase subunit B8)
- NDUFV1 (NADH:ubiquinone oxidoreductase core subunit V1)
- A0A8I3NMT8
- MT-CO1
- NDUFS7 (NADH:ubiquinone oxidoreductase core subunit S7)
- NDUFV2 (NADH:ubiquinone oxidoreductase core subunit V2)
- NDUFA10 (NADH:ubiquinone oxidoreductase subunit A10)
- A0A8I3Q7X5
- SDHAF2 (succinate dehydrogenase complex assembly factor 2)
- A0A8I3PRV7
- UQCRH (ubiquinol-cytochrome c reductase hinge protein)
- UQCRFS1 (ubiquinol-cytochrome c reductase, Rieske iron-sulfur polypeptide 1)
- A0A8I3P4I3
- UQCRQ (ubiquinol-cytochrome c reductase complex III subunit VII)
- A0A8I3PEL8
- A0A8I3PSZ0
- ND2 (NADH dehydrogenase subunit 2)
- LOC102155410 (cytochrome c oxidase subunit 7C, mitochondrial)
- LOC102151754 (cytochrome c oxidase subunit 7C, mitochondrial-like)
- A0A8I3Q2Z9
- A0A8I3NPM4
- ND1 (NADH dehydrogenase subunit 1)
- COX7A2
- ND6 (NADH dehydrogenase subunit 6)
- LOC477508 (cytochrome c oxidase subunit 6A1, mitochondrial)
- NDUFB9 (NADH:ubiquinone oxidoreductase subunit B9)
- COX4I2 (cytochrome c oxidase subunit 4I2)
- A0A8I3NWB8
- NDUFS2 (NADH:ubiquinone oxidoreductase core subunit S2)
- NDUFA11 (NADH:ubiquinone oxidoreductase subunit A11)
- SDHA (succinate dehydrogenase complex flavoprotein subunit A)
- A0A8I3RTM4
- F1PKU9
- LOC100683076 (cytochrome c oxidase subunit 7B, mitochondrial-like)
- A0A8I3PI57
- COA6 (cytochrome c oxidase assembly factor 6)
- NDUFA8 (NADH:ubiquinone oxidoreductase subunit A8)
- UQCR11 (ubiquinol-cytochrome c reductase, complex III subunit XI)
- LOC106558390 (cytochrome c oxidase subunit 8A, mitochondrial-like)
- NDUFAF1 (NADH:ubiquinone oxidoreductase complex assembly factor 1)
- COX5B (cytochrome c oxidase subunit 5B)
- LOC102153059 (cytochrome c oxidase subunit 7C, mitochondrial-like)
- LOC100684983 (cytochrome c oxidase subunit 7B, mitochondrial)
- ND3 (NADH dehydrogenase subunit 3)
- NDUFA12 (NADH:ubiquinone oxidoreductase subunit A12)
- NDUFS6 (NADH:ubiquinone oxidoreductase subunit S6)
- A0A8I3MTJ4
- A0A8I3P0U7
- A0A8I3P4W9
- NDUFB2 (NADH:ubiquinone oxidoreductase subunit B2)
- MT-CO3
- CYCS (cytochrome c, somatic)
- A0A8I3N418
- NDUFC2 (NADH:ubiquinone oxidoreductase subunit C2)
- LOC119876114 (cytochrome c oxidase subunit 6C)
- LOC119868178 (cytochrome c oxidase subunit 6A1, mitochondrial-like)
- A0A8I3MLJ4
- A0A8I3Q4K5
- COX6A2 (cytochrome c oxidase subunit 6A2)
- SDHC (succinate dehydrogenase complex subunit C)
- SDHD (succinate dehydrogenase complex subunit D)
- NDUFS8 (NADH:ubiquinone oxidoreductase core subunit S8)
- NDUFB6 (NADH:ubiquinone oxidoreductase subunit B6)
- COX7A1 (cytochrome c oxidase subunit 7A1)
- COX7A2L (cytochrome c oxidase subunit 7A2 like)
- CYTB (cytochrome b)
- COX5A (cytochrome c oxidase subunit Va)
- A0A8I3PDM7
- LOC119863903 (cytochrome c oxidase subunit 7A2, mitochondrial)

GO term: ATP synthesis coupled electron transport
The transfer of electrons through a series of electron donors and acceptors, generating energy that is ultimately used for synthesis of ATP.
Identifier: GO:0042773
Parent terms: is a respiratory electron transport chain; part of oxidative phosphorylation
Child terms with annotated genes: mitochondrial ATP synthesis coupled electron transport (81)
